Gene list: venous blood vessel morphogenesis (GO:0048845)
Species: Danio rerio
Database: FishEnrichr library GO Biological Process GeneRIF
Set type: genes linked to the term through PubMed papers that mention both

Genes (9):
cxcr4b, flt1, hand2, mir126a, osr1, sox7, vegfaa, vegfc, vegfd
